Organism: Homo sapiens
Source: MSigDB 2026.2.Hs, Human Phenotype Ontology

Members (24):
HOXA13, CSGALNACT1, ERI1, TGDS, PIK3CD, KNSTRN, MED12, IFT140, HOXD13, TOP2B, FOXP2, ANKRD11, BMPR1B, PTRH2, HNRNPR, CHSY1, MED25, CANT1, BMP2, ALPK3, IHH, GDF5, OPA3, FLNA

Gene list: HP_DEVIATION_OF_THE_2ND_FINGER
Deviation of the 2nd finger. Displacement of the 2nd finger from its normal position. [https://orcid.org/0000-0002-0736-9199]
Exact source: HP:0009468
